THAP10 (THAP domain containing 10)
Homo sapiens, ChEA3 tissue library, muscle

Content: genes co-expressed with the factor in samples of this tissue

Co-expressed genes (300):
C9orf40, ENOPH1, RHEB, METTL23, UBE2A, TFDP1, CMAS, YEATS4, MRPL49, ABITRAM, MBLAC2, CFAP298, DCPH1, DUT, RMI1, ACD, HPRT1, PTGES3, RRAGA, CENPQ, ING2, VPS26A, CMTM8, CISD2, MARCHF5,
SRR, EMC8, HPF1, PDE6D, LRR1, SEPHS2, FKBPL, GMNN, EMD, RFK, MRFAP1, FEN1, PCNP, STRAP, VAMP7, MZT1, MEAF6, ESD, NKRF, PARS2, C10orf88, DCLRE1B, MTHFS, CBX1, CHMP2B,
SNX3, DNAAF2, YBEY, FUNDC1, MMGT1, CCDC51, PPIH, POLE3, DPM2, PHF5A, PPP1R8, EMC7, STRA13, C18ORF21, EIF2AK1, TMEM230, MIEN1, TIPRL, MTFR2, VMA22, KIAA1191, CKS2, CPOX, NUDT15, ELOF1,
RFXAP, SIGMAR1, DCK, SLC25A10, MGME1, EID2, TRAPPC1, RAC1, APEX2, GLO1, ARV1, ARL2BP, MOSPD3, PEX39, SRP9, MTPN, MRM2, ARL6IP6, TDP2, SUMO3, SFT2D1, PSMG1, PRIM1, DCTPP1, RANGRF,
EIF3I, SMNDC1, ADISSP, UBE2T, ASF1B, NR2C2AP, PCGF6, JTB, CIB1, PEX11B, APRT, UTP18, NXT1, RAB9A, MINPP1, GSKIP, PCNA, ABT1, WDR53, DCUN1D5, UQCC4, BCL2L12, ATXN10, CFAP184, TMEM187,
FN3KRP, DUS4L, AC004967.7, ARL8B, SNX12, RPA1, CALM3, RNPEP, OXLD1, TSEN34, PSMB4, PSMC3IP, UBR7, TMEM177, GOLGA7, CHAC2, PRPS1, NIPA2, H2AZ1, GAR1, PEF1, FBXO5, RUMY2, C1orf35, TEX30,
C10orf95, PPP1R11, DOLPP1, ATIC, FCF1P2, SAC3D1, TBPL1, MEA1, ATP6V1E1, RPF1, ADK, GORASP2, SCOC, ATG4C, ACTR10, RAB28, PGAP2, AKR7A2, MCAT, RIBC1, EI24, UBE2Q1, FASTKD3, RHCE, ZNF354A,
NDFIP2, JAGN1, ARF5, MIS18A, GGACT, TGDS, RUMY4, YIPF1, RP1-95L4.4, PRPS2, LSM2, DAXX, ATP6V1H, RBBP8, DSN1, BFAR, KPTN, PAXX, CYB561D2, RUMY1, CDKN2C, CLP1, UPF3B, TEX261, CDK2,
PIGU, SNRPB, UXT, NUS1, CSTF2, TCF19, TXNDC12, DNAL4, MCTS1, JADE3, DNAJC8, SLC18B1, SLC16A13, PSMD10, SOD1, RTL8A, CA5BP1, AIDA, VPS25, SRM, HNRNPAB, MOSPD1, ALDH9A1, AGPAT1, SURF2,
SMIM10, SCO2, RPA2, TOMM34, RFC4, PUSL1, ZMYND19, RP11-423H2.1, NUFIP1, MRPS34, SZRD1, ABHD10, SDHAF1, ACTR6, PIERCE1, NHP2, TMEM69, COASY, CDKN2D, ZBTB9, TMEM14C, RMI2, SLC25A38, CHTF8, RFC3,
MIS12, GON7, DTD1, MAD2L2, TUBG1, YDJC, CCDC28A, RAB7A, SMIM29, CENPH, NEIL3, MAP1LC3B, FDX2, BLOC1S4, GLTPD2, TK1, GMCL1, ADCK2, POLR3G, MED29, HMGXB4, ELK1, TMEM81, MPV17L2, ANKRD54,
BORA, CCNO, SNRPA, SNU13, MLF2, TSEN15, NT5C3B, NAA20, SLBP, RAB14, RTN3, RIDA, THOC3, MESP2, HEBP1, PDCD5, RAD18, LACTB2, CCT4, HESX1, PDRG1, USP39, E2F7, OTX1, AC004381.6
